Relations of Homo sapiens IFI35 in curated interaction databases, through Pathway Commons

IFI35 interacts with ADPRS (BioGRID) [PMID 35831314]; APOA1 (BIND) [PMID 15380516]; ATM (BIND) [PMID 15380516]; ATXN1 (IntAct) [PMID 32814053]; BAG6 (IntAct) [PMID 32814053]; BATF (BioGRID/HPRD) [PMID 8954125]; BCAS2 (IntAct/BioGRID) [PMID 32296183]; BIRC2 (BIND) [PMID 15380516]; BIRC3 (BIND) [PMID 15380516]; BPIFB4 (BIND) [PMID 15380516]; C20orf141 (BIND) [PMID 15380516]; CBL (BIND) [PMID 15735715]; CCND1 (BIND) [PMID 15380516]; CD82 (BIND) [PMID 15380516]; CDC37 (BIND) [PMID 15643424]; CEBPB (BIND) [PMID 15380516]; CEP250 (BIND) [PMID 15380516]; CLEC4G (IntAct/BioGRID) [PMID 18230642, 18624398]; CLU (BIND) [PMID 15380516]; CNGB3 (BIND) [PMID 15380516]; CPNE1 (BIND) [PMID 15380516]; CSNK2A1 (BIND) [PMID 15380516]; CSTF3 (BIND) [PMID 15380516]; CTSD (BIND) [PMID 15380516]; CYP24A1 (BIND) [PMID 15380516].
IFI35 interacts with CYTH3 (IntAct/BioGRID) [PMID 32296183, 33961781]; CZIB (BioGRID) [PMID 35831314]; DDB2 (BIND) [PMID 15380516]; DLG2 (BIND) [PMID 15380516]; DNAJB6 (IntAct) [PMID 32814053]; DNALI1 (IntAct) [PMID 32814053]; EBAG9 (BIND) [PMID 15380516]; EGFR (BIND) [PMID 15652750]; EHD1 (BIND) [PMID 15380516]; EIF6 (BIND) [PMID 15380516]; EML2 (IntAct/BioGRID) [PMID 32296183]; ENPP2 (BIND) [PMID 15380516]; ERGIC3 (BIND) [PMID 15380516]; ERRFI1 (BIND) [PMID 15856022]; EXT1 (BIND) [PMID 15380516]; FGF4 (BIND) [PMID 15380516]; FGFR1 (BIND) [PMID 15380516]; FHL2 (IntAct/BioGRID) [PMID 32296183]; FLI1 (BIND) [PMID 15380516]; FLNA (IntAct) [PMID 32814053]; FLRT1 (BIND) [PMID 15380516]; FOSL1 (BIND) [PMID 15380516]; GAL (BIND) [PMID 15380516]; GFM2 (BioGRID) [PMID 35831314]; GSTP1 (BIND) [PMID 15380516].
IFI35 interacts with GTF2E2 (BIND) [PMID 15380516]; GTF2H1 (BIND) [PMID 15380516]; HAUS5 (BioGRID) [PMID 33961781]; HBB (BIND) [PMID 15380516]; HBE1 (BIND) [PMID 15380516]; HERPUD1 (BIND) [PMID 15380516]; HEY1 (BIND) [PMID 15380516]; HSP90AA1 (BIND) [PMID 15643424]; HSPA8 (BIND) [PMID 15643424]; IDH3B (BIND) [PMID 15380516]; IFT122 (BioGRID) [PMID 33961781]; IGF2 (BIND) [PMID 15380516]; IGF2-AS (BIND) [PMID 15380516]; JPH2 (BIND) [PMID 15380516]; KDM1A (IntAct/BioGRID) [PMID 23455924]; KLF11 (IntAct) [PMID 32814053]; LMO1 (BIND) [PMID 15380516]; MAPK1 (IntAct/BioGRID) [PMID 18230642, 18624398]; MAT2A (IntAct) [PMID 32814053]; MEN1 (BIND) [PMID 15380516]; MMP1 (BIND) [PMID 15380516]; MRPL23 (BIND) [PMID 15380516]; MTUS1 (BIND/BioGRID) [PMID 15380516, 35831314]; MYBL2 (BIND) [PMID 15380516]; MYC (BIND) [PMID 15380516].
IFI35 interacts with NCAM1 (BIND) [PMID 15380516]; NFRKB (BioGRID) [PMID 33961781]; NFS1 (BIND) [PMID 15380516]; NMI (BIND/IntAct/BioGRID/HPRD) [PMID 10950963, 25085622, 26186194, 26342464, 28514442, 32296183 and 2 more]; NOP56 (BIND) [PMID 15380516]; NR3C1 (BioGRID) [PMID 31182584]; NUP58 (IntAct) [PMID 32814053]; NUP98 (BIND) [PMID 15380516]; PBK (BIND) [PMID 15380516]; PC (BIND) [PMID 15380516]; PENK (BIND) [PMID 15380516]; PGR (BIND) [PMID 15643424]; PHF19 (BioGRID) [PMID 33961781]; PIAS4 (IntAct) [PMID 32814053]; PLCB1 (BIND) [PMID 15380516]; PLEKHB1 (BIND) [PMID 15380516]; PLEKHO1 (IntAct/BioGRID) [PMID 18230642, 18624398]; PLXNA1 (BioGRID) [PMID 33961781]; PRCP (BIND) [PMID 15380516]; PSCA (BIND) [PMID 15380516]; PTBP3 (BioGRID) [PMID 33961781]; PTPN1 (BIND) [PMID 15380516]; PVT1 (BIND) [PMID 15380516]; PYGM (BIND) [PMID 15380516]; RASGRP2 (BIND) [PMID 15380516].
IFI35 interacts with RBL1 (BIND) [PMID 15380516]; RBM39 (BIND) [PMID 15380516]; RELA (BIND) [PMID 15380516]; RRM1 (BIND) [PMID 15380516]; RRM2B (BIND) [PMID 15380516]; SCARA5 (BIND) [PMID 15380516]; SF1 (BIND) [PMID 15380516]; SHKBP1 (BioGRID) [PMID 33961781]; SLC1A2 (BIND) [PMID 15380516]; SLC3A2 (BIND) [PMID 15380516]; SLC6A5 (BIND) [PMID 15380516]; SLCO4A1 (BIND) [PMID 15380516]; SNCA (IntAct) [PMID 32814053]; SOD1 (IntAct) [PMID 32814053]; SPAG4 (BIND) [PMID 15380516]; SPI1 (BIND) [PMID 15380516]; SRC (BIND) [PMID 15380516]; STAR (BIND) [PMID 15380516]; SYT8 (BIND) [PMID 15380516]; TAB1 (BioGRID) [PMID 33961781]; TARDBP (IntAct) [PMID 32814053]; TCN1 (BIND) [PMID 15380516]; TFAP2A (IntAct) [PMID 24835590]; TGM3 (BIND) [PMID 15380516]; TMEM41B (BIND) [PMID 15380516].
IFI35 interacts with TNFRSF10B (BIND) [PMID 15380516]; TP53INP1 (BIND) [PMID 15380516]; TRIM21 (BioGRID) [PMID 26342464]; TRIM5 (BIND) [PMID 15380516]; TRIM55 (BIND/BioGRID) [PMID 15380516, 31391242]; TRIM6 (BIND) [PMID 15380516]; TRIM63 (BioGRID) [PMID 31391242]; TRIM67 (BioGRID) [PMID 36215168]; TRIM7 (BioGRID) [PMID 33961781]; TRMT6 (BIND) [PMID 15380516]; TSPAN32 (BIND) [PMID 15380516]; TYK2 (IntAct) [PMID 31585087]; UQCC1 (BIND) [PMID 15380516]; UVRAG (BIND) [PMID 15380516]; WDR81 (BioGRID) [PMID 33961781]; WEE1 (BIND) [PMID 15380516]; ZAP70 (IntAct) [PMID 31585087]; ZFAT (BIND) [PMID 15380516]; ZPR1 (BIND) [PMID 15380516].
IFI35 is in a complex with NMI (CORUM) [PMID 10950963].